# tamibarotene

Organism: Homo sapiens
Source: Harmonizome dataset CTD Gene-Chemical Interactions
Set type: chemical
Association: gene-chemical associations by manual literature curation
Measurement: association by literature curation

A tetralin that has formula C22H25NO3. (Chemical Entities of Biological Interest Ontology, CHEBI_32181)

Genes (21):
- AGT (angiotensinogen)
- CD38 (CD38 molecule)
- CXCR4 (C-X-C motif chemokine receptor 4)
- IFNG (interferon gamma)
- IGFBP3 (insulin like growth factor binding protein 3)
- IL21 (interleukin 21)
- IL4 (interleukin 4)
- IL6 (interleukin 6)
- ITGAM (integrin subunit alpha M)
- KLF5 (KLF transcription factor 5)
- MAPK1 (mitogen-activated protein kinase 1)
- MAPK3 (mitogen-activated protein kinase 3)
- NTRK2 (neurotrophic receptor tyrosine kinase 2)
- PIK3CG (phosphatidylinositol-4,5-bisphosphate 3-kinase catalytic subunit gamma)
- RARA (retinoic acid receptor alpha)
- RARB (retinoic acid receptor beta)
- RXRA (retinoid X receptor alpha)
- SLC1A1 (solute carrier family 1 member 1)
- SMAD2 (SMAD family member 2)
- TGFB2 (transforming growth factor beta 2)
- VEGFA (vascular endothelial growth factor A)

Link: http://ctdbase.org/detail.go?type=chem&acc=C061133
